GO term: IRE1-mediated unfolded protein response
Species: Macaca mulatta
Database: Gene Ontology annotations
Description: The series of molecular signals mediated by the endoplasmic reticulum stress sensor IRE1 (Inositol-requiring transmembrane kinase/endonuclease). Begins with activation of IRE1 in response to endoplasmic reticulum (ER) stress, and ends with regulation of a downstream cellular process, e.g. transcription. One target of activated IRE1 is the transcription factor HAC1 in yeast, or XBP1 in mammals; IRE1 cleaves an intron of a mRNA coding for HAC1/XBP1 to generate an activated HAC1/XBP1 transcription factor, which controls the up regulation of UPR-related genes. At least in mammals, IRE1 can also signal through additional intracellular pathways including JNK and NF-kappaB.
Identifier: GO:0036498
Synonyms: endoplasmic reticulum unfolded protein response; IRE1 signaling; IRE1 branch of UPR; UPR signaling by IRE1 stress sensor
Parent terms: is a endoplasmic reticulum unfolded protein response
Aspect: biological process
Evidence codes: IBA biological aspect of ancestor; IEA electronic annotation

Genes annotated directly (3):
- DNAJC10 (DnaJ heat shock protein family (Hsp40) member C10): involved in, IBA
- ERN1 (endoplasmic reticulum to nucleus signaling 1): involved in, IBA; IEA
- ERN2 (endoplasmic reticulum to nucleus signaling 2): involved in, IBA

Genes annotated directly: involved in, IEA (5):
- PARP16 (poly(ADP-ribose) polymerase family member 16)
- PTPN1 (protein tyrosine phosphatase non-receptor type 1)
- TSLIG1 (tRNA splicing ligase complex subunit 1)
- RTCB (RNA 2',3'-cyclic phosphate and 5'-OH ligase)
- HSPA5 (heat shock protein family A (Hsp70) member 5)
